positive regulation of skeletal muscle tissue growth (GO:0048633)
Rattus norvegicus, miEAA, GO Annotations indirect mature

microRNAs (1):
rno-miR-30e-5p
